Organism: Danio rerio
Source: Gene Ontology annotations
Aspect: biological process
Evidence codes: IMP mutant phenotype

Genes annotated directly (1):
- ltbp3 (latent transforming growth factor beta binding protein 3): acts upstream of or within, IMP PMID:28049660

GO term: regulation of smooth muscle tissue development
Any process that modulates the frequency, rate or extent of smooth muscle tissue development.
Identifier: GO:1905899
Parent terms: is a regulation of muscle tissue development
Regulates: regulates smooth muscle tissue development
